Organism: Homo sapiens
Source: ChEA3 tissue library, colon
Content: genes co-expressed with the factor in samples of this tissue

Co-expressed genes (300):
TAS2R12P, SLC16A6P1, PARGP1, GNRHR, CASP8AP2, PA2G4P4, ANKRD18CP, UBE2Q2P2, KLRA1P, RP3-472M2.2, RAB40A, BMS1P2, ADAM20, NBPF1, BMS1P4, PARG, CTC-527H23.1, OR7E126P, RP11-1396O13.1, RP11-1280N14.3, UHRF2P1, RP11-146B14.1, NBPF12, PRIM2, SPDYE1,
CSNK1A1P1, SCAMP1, CR848007.2, SMURF2P1, BMS1P1, TRIM17, RP11-23J9.7, PRSS51, ULK4P2, CTC-250P20.2, RP11-55J15.2, SMG1P6, RP11-458D21.5, RP11-815J4.6, MRPS6P2, RP11-50E11.2, RP11-98L12.2, RP11-495P10.10, RP11-572F4.1, HMGN2P35, SNX18P3, RP11-553K23.2, RP11-100G15.12, CTD-2547E10.6, CDH9,
LDHAL6FP, OR2A1, HMGB1P35, ADAM20P1, STRIP1, HMGN2P38, KIF27, ENPP7P4, PTP4A1P6, AC130709.1, AC009120.3, RP11-113C12.4, YTHDF3, RP11-403I13.9, CD99P1, UOX, RPL13P6, RP11-64D22.5, MGAM2, RP11-84A14.6, GPR79P, OR52H2P, OR5BK1P, PDZK1P1, BMS1P3,
CTD-2313N18.7, GJA9, ABCB1, CSPG4P11, RP11-1023L17.1, RP11-303G3.6, XX-FW81066F1.2, KCNIP2, RP11-885B4.2, RP13-210D15.4, SPINK7, ENPP7P1, RP11-369J21.13, ZFP90, RP11-403I13.4, MRPL35P3, ZNF839P1, RP11-119D9.4, RP13-210D15.9, DEFB109B, RPSAP41, ST3GAL1P1, RP11-496H1.1, RP11-74M13.5, MOXD2P,
DEFB131A, RP11-481L19.2, AC025263.3, BMS1P7, ENPP7P7, GIMD1, RP11-382B18.5, RP11-481L19.3, RP3-511B24.5, RP11-157L3.6, PDXDC2P, DEFB109A, AP005242.1, RP11-266K4.1, ENPP7P3, CTD-2207L17.1, AC007283.4, DEFB109D, PFN1P3, HMGN2P47, TEX12, TRGV1, OR52V1P, PPP1R2P1, CTC-295J13.3,
RP11-481A20.10, DASS-23B5.1, PARP4P3, AC010642.2, CLDN34, RP1-172N19.1, CEACAM20, AC131097.4, GLUD1P6, IFITM4P, PGBD4P3, SPDYE18, AC016582.2, RP11-15B24.3, ENPP7P2, RP11-262H14.11, RP11-141C7.5, RP11-1221G12.2, PFN1P4, CTXN2, CYP4A26P, RP4-614O4.11, RP11-206L10.8, OR7E13P, RP11-690I21.3,
PFN1P6, NBPF5P, AC004381.8, AP002884.2, RP13-33H18.1, TTC36, RP11-508N22.9, MED28P7, BMS1P12, RP11-402G3.3, RBMY2EP, CEP164P1, RP11-727A23.8, RP5-937E21.8, HSFY2, AC005779.2, LDHAL6B, GRIFIN, RP11-402G3.5, AC010547.9, RP11-433C9.3, AC007228.8, AC144568.4, ANTXRLP1, RP11-453E17.3,
FAM25G, RP11-474N8.9, OR8T1P, AC007875.2, UBE2L2, AC090958.5, RAB28P5, C5orf67, FAM25BP, ALG1L2, RP3-465N24.5, RFPL1, PFN1P8, RP11-404P21.9, OR5AH1P, RP11-697N18.3, RAB40AL, PPP1R2P2, HCG22, FAM25A, RP11-204M4.2, RPL23AP64, SUZ12P1, RP11-330M2.4, RP11-12A20.11,
ACOT6, RP11-343C2.7, SLC30A5, RP11-214K3.25, BP-2171C21.2, RP11-23J9.6, RP11-424E7.6, RP11-106M3.2, SULT1A3, SERTM2, RP11-726G1.1, AC114737.3, NUTM2B, RP11-586K12.13, NPM1P43, CCDC179, MRPS31P5, TTN, CALR4P, SLC6A21P, CCDC192, SLC71A3P, AC213203.1, RP11-741G21.1, ZNF705A,
GOLGA8M, RP11-343C2.9, TMED11P, RP11-576N17.3, TDH, CTC-459F4.6, KIF28P, LINC00674, HAPSTR1, OR14A2, AC055876.1, HNRNPA1P62, KCNK4, RP11-295P9.13, FAM238A, RBMY2TP, HMGN2P27, PFN1P10, GPR61, ANKRD20A1, OR2C3, NUP210P3, RP11-340E6.1, RP11-894J14.5, CPLX3,
ERLEC1P1, RPS21P4, ETDB, RP11-403P17.5, RP5-875O13.6, RP11-440I14.4, VENTXP6, NIPA2P1, AC018804.6, RPL23AP34, NFATC3, GS1-124K5.8, AC073135.8, CICP6, SPTLC1P1, GABARAPL3, KRT89P, OR6E1P, SIGLEC22P, GLUD1P2, FBP2, RP11-392E22.5, GRM3, TEX21P, RP11-6B6.3,
ALX3, RP11-353N4.5, TRIM26BP, SNX18P26, RP3-354N19.3, RP4-533D7.3, TMEM260, ALG10, RP11-346J10.2, PZP2P, CSPG4P13, RP11-192I24.1, AC000095.12, CCDC150P1, SEC16B, ZNF883, CH17-478G19.2, UBE2Q2P11, PDXDC1, AF011889.5, RP11-551L14.8, RP11-58C22.1, ZNF550, FAM91A3P, RPL7P42

Transcription factor: ZNF518A (zinc finger protein 518A)
